Organism: Saccharomyces cerevisiae
Source: YeastEnrichr library GO Biological Process 2018
Set type: genes annotated to a Gene Ontology biological process

Genes (64):
ACA1, ADR1, ARP7, ARP9, BUD27, BUR2, BUR6, CAF130, CAF40, CCL1, CDC36, CDC39, CDC73, CGI121, CRZ1, CTK1, CTK2, CUP2, ECM22, EMI1, EMI2, ERT1, ESS1, FHL1, GTR2,
HCM1, HOS3, HOT1, INO2, INO4, ISW1, LEU3, MCM1, MIG1, MIG2, MLP1, MOT2, MSN1, MSN2, MSN4, NOT3, NUP120, NUP133, PCC1, PHO2, PHO4, PIP2, RCO1, ROX3, RPH1,
RPI1, SFP1, SPT4, SPT5, SPT6, SPT8, SSL2, TAF1, TAF2, TAF4, TAF9, TOA2, URC2, VPS34

Gene list: HOS1
